IRS4
Homo sapiens, miEAA, miRTarBase mature

microRNAs (18):
hsa-let-7b-5p, hsa-let-7e-5p, hsa-miR-122b-3p, hsa-miR-125b-5p, hsa-miR-16-5p, hsa-miR-18a-3p, hsa-miR-18a-5p, hsa-miR-191-5p, hsa-miR-193b-3p, hsa-miR-21-3p, hsa-miR-222-3p, hsa-miR-330-5p, hsa-miR-331-3p, hsa-miR-484, hsa-miR-505-3p, hsa-miR-615-3p, hsa-miR-652-3p, hsa-miR-744-5p
